microRNA set: cerebellar granule cell differentiation
Species: Homo sapiens
Database: miEAA, miRPathDB GO Biological process mature

microRNAs (1):
- hsa-miR-448
